IFNGR1 (Homo sapiens): relations recorded in curated interaction databases

IFNGR1 interacts with ADGRG5 (IntAct/BioGRID) [PMID 28514442, 33961781]; APOA1 (IntAct) [PMID 33845483]; AQP6 (IntAct/BioGRID) [PMID 32296183]; B3GAT1 (BioGRID) [PMID 34079125]; BMPR1A (IntAct/BioGRID) [PMID 28514442, 33961781]; CANX (BioGRID/HPRD) [PMID 8136357, 35271311]; CAV1 (BioGRID) [PMID 34079125]; CD320 (IntAct/BioGRID) [PMID 28514442, 33961781]; CDC42 (BioGRID) [PMID 31871319]; CFTR (IntAct) [PMID 36012204]; CRLF2 (BioGRID) [PMID 33961781]; CTXN1 (BioGRID) [PMID 33961781]; CX3CL1 (BioGRID) [PMID 33961781]; DPP4 (BioGRID) [PMID 34709727]; DTX3L (BioGRID) [PMID 24886089]; E2F1 (BIND) [PMID 12808131]; EBAG9 (BioGRID) [PMID 34079125]; EDAR (BioGRID) [PMID 33961781]; ELOVL5 (BioGRID) [PMID 34079125]; FBXO2 (BioGRID) [PMID 33961781]; FGFR1 (IntAct/BioGRID) [PMID 28514442, 33961781]; GJD3 (BioGRID) [PMID 34079125]; H3C13 (BioGRID) [PMID 21689637]; H3C14 (BioGRID) [PMID 21689637]; H3C15 (BioGRID) [PMID 21689637].
IFNGR1 interacts with HCLS1 (BioGRID) [PMID 33961781]; HNF4A (BIND) [PMID 14988562]; HPN (BioGRID) [PMID 33961781]; HRAS (IntAct/BioGRID) [PMID 30194290]; IFNAR1 (BioGRID) [PMID 33961781]; IFNG (BIND/IntAct/DIP/BioGRID/HPRD) [PMID 7617032, 7673114, 9568913, 10860730, 10986460, 11250200 and 3 more]; IFNGR2 (HPRD) [PMID 7673114]; IL20RB (BioGRID) [PMID 26186194]; JAK1 (IntAct/BioGRID/HPRD) [PMID 12133952, 21689637, 28514442, 33961781]; JAK2 (BioGRID/HPRD) [PMID 7499845, 7673114, 21689637]; KCNK18 (BioGRID) [PMID 33961781]; KCNK3 (IntAct) [PMID 36012204]; KLRC3 (BioGRID) [PMID 33961781]; KRAS (IntAct/BioGRID) [PMID 30194290, 30639242]; LRP10 (IntAct/BioGRID) [PMID 28514442, 33961781]; LRRIQ1 (BioGRID) [PMID 33961781]; MAD2L2 (IntAct/BioGRID) [PMID 28514442, 30022168, 33961781]; MARCHF1 (BioGRID) [PMID 33961781]; MAX (BIND) [PMID 12808131]; MOV10 (BioGRID) [PMID 22658674]; MYC (BIND) [PMID 12808131]; NDFIP1 (IntAct/BioGRID) [PMID 28514442, 33961781]; NFKB1 (IntAct) [PMID 20195357]; NINJ2 (IntAct/BioGRID) [PMID 32296183]; NOTCH3 (IntAct/BioGRID) [PMID 28514442, 33961781].
IFNGR1 interacts with NRAS (IntAct/BioGRID) [PMID 30194290]; NRSN1 (BioGRID) [PMID 33961781]; NXF1 (BioGRID) [PMID 22658674]; OCLN (BioGRID) [PMID 34079125]; PARP9 (BioGRID) [PMID 23487038]; PTPN11 (HPRD) [PMID 10022928]; RAB11A (BioGRID) [PMID 34079125, 37232246]; RAC1 (BioGRID) [PMID 31871319]; RAC3 (BioGRID) [PMID 31871319]; RAET1E (IntAct/BioGRID) [PMID 28514442, 33961781]; RHOA (BioGRID) [PMID 31871319]; RHOB (BioGRID) [PMID 31871319, 34079125]; RHOC (BioGRID) [PMID 31871319]; RHOG (BioGRID) [PMID 31871319]; RHOH (BioGRID) [PMID 31871319]; RHOJ (BioGRID) [PMID 31871319]; RHOQ (BioGRID) [PMID 31871319]; RHOU (IntAct/BioGRID) [PMID 28514442, 31871319, 33961781]; RND2 (BioGRID) [PMID 31871319]; RNF149 (BioGRID) [PMID 33961781]; RUSF1 (IntAct/BioGRID) [PMID 28514442, 32296183]; RYK (BioGRID) [PMID 33961781]; SDCBP (BioGRID) [PMID 33961781]; SHMT2 (BioGRID) [PMID 22658674]; SLC9A6 (IntAct/BioGRID) [PMID 28514442, 32296183, 33961781].
IFNGR1 interacts with SLX4IP (BioGRID) [PMID 31495888]; SOCS1 (BioGRID/HPRD) [PMID 15522878, 29991678]; SPACA1 (BioGRID) [PMID 33961781]; SRC (IntAct/BioGRID) [PMID 28514442]; STAT1 (IntAct/DIP/BioGRID/HPRD) [PMID 7514165, 8156998, 8662591, 8910398, 10848598, 15780933 and 1 more]; STIM1 (IntAct/BioGRID) [PMID 32296183]; STX4 (BioGRID) [PMID 34079125]; STX7 (BioGRID) [PMID 34079125]; TAF1 (BIND) [PMID 12808131]; TGFBR2 (IntAct) [PMID 34591642]; TGOLN2 (BioGRID) [PMID 35696571]; TMEM100 (IntAct/BioGRID) [PMID 32296183]; TMEM200A (BioGRID) [PMID 33961781]; TMEM237 (IntAct/BioGRID) [PMID 32296183]; TMEM30B (IntAct/BioGRID) [PMID 28514442, 33961781]; TMEM74 (BioGRID) [PMID 33961781]; TNFRSF10B (IntAct/BioGRID) [PMID 26186194, 28514442, 33961781]; TSPAN3 (BioGRID) [PMID 26186194].